PMC3470785-NIHMS377161-supplement-12.pdf-42-CDK4 CDK4
Homo sapiens, Enrichr library Rummagene kinases

Study: PMC3470785
Set type: gene sets mined from supplementary tables of open-access papers
Resource: https://rummagene.com/

Genes (26):
- N4BP2L2 (NEDD4 binding protein 2 like 2)
- CDKN1A (cyclin dependent kinase inhibitor 1A)
- GBP3 (guanylate binding protein 3)
- MTA1 (metastasis associated 1)
- HSD17B10 (hydroxysteroid 17-beta dehydrogenase 10)
- SIPA1L1 (signal induced proliferation associated 1 like 1)
- TOMM40 (translocase of outer mitochondrial membrane 40)
- SPTLC1 (serine palmitoyltransferase long chain base subunit 1)
- SERPINF1 (serpin family F member 1)
- BMI1 (BMI1 proto-oncogene, polycomb ring finger)
- STXBP1 (syntaxin binding protein 1)
- GBP2 (guanylate binding protein 2)
- TACSTD2 (tumor associated calcium signal transducer 2)
- COMMD3-BMI1 (COMMD3-BMI1 readthrough)
- NAE1 (NEDD8 activating enzyme E1 subunit 1)
- FBXO28 (F-box protein 28)
- PRPF3 (pre-mRNA processing factor 3)
- DCAF8 (DDB1 and CUL4 associated factor 8)
- VPS72 (vacuolar protein sorting 72 homolog)
- PDGFRB (platelet derived growth factor receptor beta)
- GBP1 (guanylate binding protein 1)
- DDAH2 (DDAH family member 2, ADMA-independent)
- CYB5R1 (cytochrome b5 reductase 1)
- G6PD (glucose-6-phosphate dehydrogenase)
- CD2BP2 (CD2 cytoplasmic tail binding protein 2)
- RAB13 (RAB13, member RAS oncogene family)
